# THUMPD3

Organism: Homo sapiens
Source: Enrichr library BioPlex 2017
Set type: proteins that physically interact with the named protein or belong to its complex
Resource: http://bioplex.hms.harvard.edu/

Genes (21):
CAMK2D AVIL EDRF1 PUS1 CTU2 USP46 RBM3 ACOT11 MICU1 TRMT112 GATC PPM1B ESRP1 MICU3 ZNF501 NSUN3 TRMU SLAMF1 EFNB3 FXR2 CTU1
